cell junction assembly (GO:0034329)
Mus musculus, miEAA, GO Annotations indirect mature

microRNAs (29):
mmu-miR-377-3p mmu-miR-362-3p mmu-miR-683 mmu-miR-421-3p mmu-miR-329-3p mmu-miR-340-5p mmu-miR-133a-3p mmu-miR-212-3p mmu-miR-499-3p mmu-miR-362-5p mmu-miR-192-5p mmu-miR-3474 mmu-miR-452-3p mmu-miR-3569-3p mmu-miR-1a-3p mmu-miR-124-3p mmu-miR-717 mmu-miR-505-3p mmu-miR-875-5p mmu-miR-31-5p mmu-miR-7b-5p mmu-miR-132-3p mmu-miR-330-5p mmu-miR-215-5p mmu-miR-425-5p
mmu-miR-1839-3p mmu-miR-155-5p mmu-miR-1902 mmu-miR-301b-3p
